# Macular Degeneration, Age-Related, 1

Organism: Homo sapiens
Source: Comparative Toxicogenomics Database

Marker or mechanism genes (4):
- APOE (apolipoprotein E): OMIM 603075
- CFHR1 (complement factor H related 1): OMIM 603075
- CFHR3 (complement factor H related 3): OMIM 603075
- HMCN1 (hemicentin 1): OMIM 603075

Identifier: MESH:C566411
